Organism: Homo sapiens
Source: ChEA3, Enrichr query co-occurrence library
Content: the 300 genes that most often appear with the factor in gene lists submitted for enrichment analysis

Co-occurring genes (298):
EGR1, ZNF615, NCOA3, LRIG1, BHLHE40, JUN, PXDN, TXNIP, EFNA2, HOOK2, ZNF613, ARRDC3, GDF15, SERPINB8, ZNF614, FOS, BCL6, ZNF432, DDIT4, ZNF577, DDIT3, ARID5B, MYC, TP53INP1, NEURL1,
MELTF, ZNF83, PTGS2, THBS1, IRS2, RGS2, SGK1, HBP1, KLHL24, IFIT1, CREBRF, PDPK1, NDRG1, MAFB, DUSP12, TCF7L2, CCNG2, CHEK2, CYP1B1, CTDSP2, DDR2, OSER1, ZNF649, SLC2A3, PIGU,
FBXO32, GPNMB, CXCL8, TNFAIP3, AURKB, PMAIP1, ANXA1, ATF3, PKN1, DUSP5, BTG1, ABCB1, ZNF528, ZNF43, NR3C1, ZNF14, ZNF701, COLEC11, SLC38A1, CHD6, GNPDA1, NFKBIA, IFIT2, FANCA, PTP4A3,
STAT1, KLF6, JUNB, GADD45B, KLF4, PLK2, JUND, BIRC3, ZNF331, PRKCSH, NR2F2, FEM1C, ARHGAP42, ISG15, IRF1, SMIM29, SAMD9, HHAT, RORA, HIF1A, ZNF675, IFI6, CDKN1A, TSC22D3, ZNF254,
CXCL10, AHR, IFIT3, ZEB1, CD44, SOX4, EPAS1, NIBAN1, IGF1R, SORL1, CSTB, ENC1, HSPA1A, GBP2, POLR1G, SMAD3, CITED2, ZNF585B, MT2A, BRCA1, ZNF91, ZNF493, PPP1R15A, ID2, MLF2,
DLEC1, H2BC12, TRIM22, IGFBP3, SGK3, CCN2, ABCG2, NFIB, HOOK1, PRSS23, OPTN, TNFSF10, ZNF480, ZNF253, FN1, ARRDC4, H2AC6, ETS2, ADRB2, NR4A2, JAG1, LDLR, IL6ST, LIFR, KLF5,
VSIG2, RELB, IFITM1, ATOSA, PMEPA1, H2BC21, SYTL2, VEGFA, ZNF606, SPRY2, DNAJB4, DDX60, PRDM1, SOCS2, MEF2C, GATD3, PIK3R1, CEMIP2, PDCD4, ZNF419, SLC2A1, PBX1, CNTN1, HBEGF, ZNF468,
YPEL5, LGALSL, PLAAT4, ZNF302, ZNF267, STAT3, CYBRD1, PRNP, PDE4B, ZFP36, HMOX1, PCDHB16, MARCKS, IRF9, SATB1, KLF9, ZNF841, SOCS3, ANXA3, IRF7, EFNB2, YPEL2, CLK4, MRPS7, IFRD1,
IER3, TRIM36, TIPARP, ABCA1, MXI1, H2BC5, ZNF600, ID1, CTSK, CREB5, B3GNT2, NEDD9, ZNF75A, DUSP10, MYLIP, LCOR, IFI44L, BCL2, HECA, FOXO1, SPARC, TRIM38, H1-0, ZNF256, ARL4C,
GBP3, ZFHX3, ZBTB20, BTG2, FOSL2, ACSL1, KLF2, SRGN, SAMD4A, PTGER4, CRIM1, ZNF274, SP100, HMGB2, TOB1, MBNL2, DKK1, RAB3B, PIK3R3, FGFR1, TAGLN, TPM1, BCL11A, LGALS3, DPP4,
LOXL2, TCP11L2, CPEB4, TM7SF2, MT1X, MT1F, IQGAP2, GALNT3, PTPN13, TGFBR3, INSIG1, BST2, SESN3, NT5E, SESN1, EFEMP1, CYRIA, GTPBP4, JMY, MAP3K8, IFI16, MEIS1, KLF10, RAB27B, ZNF529,
ZNF844, AHNAK, KLF3, TAX1BP1, ANK3, MYB, TSC22D1, OXR1, ZNF585A, ZNF875, ZNF117, CXCR4, NMI, GTF2B, RIPK2, PLIN2, MAOA, JMJD1C, SOX9, BNIP3L, SQLE, NRIP1, MX1

Transcription factor: ZNF350 (zinc finger protein 350)
